RPA2 (Homo sapiens): relations recorded in curated interaction databases

RPA2 interacts with ACAD9 (BioGRID) [PMID 35831314]; ACE2 (BioGRID) [PMID 34709727]; ACP5 (IntAct/BioGRID/HPRD) [PMID 16169070]; ACTA2 (BioGRID) [PMID 24332808]; ACTB (IntAct/BioGRID) [PMID 19338310, 24332808]; ACTBL2 (BioGRID) [PMID 24332808]; ADAR (BioGRID) [PMID 24332808]; ADD1 (BioGRID) [PMID 24332808]; AHNAK (BioGRID) [PMID 24332808]; AIFM1 (IntAct/BioGRID) [PMID 29568061]; AJUBA (BioGRID) [PMID 29934626]; AKAP8 (BioGRID) [PMID 24332808]; AKAP9 (BioGRID) [PMID 30217970]; ALPP (BioGRID) [PMID 24332808]; ANP32A (BioGRID) [PMID 22863883]; ANXA2 (BioGRID) [PMID 24332808]; AP1B1 (BioGRID) [PMID 24332808]; AP2A1 (BioGRID) [PMID 24332808]; AP2A2 (BioGRID) [PMID 24332808]; AP2B1 (BioGRID) [PMID 24332808]; APC (BioGRID) [PMID 21664290]; APEX1 (BioGRID) [PMID 24332808]; APP (BioGRID) [PMID 21832049]; ARG1 (BioGRID) [PMID 24332808]; ARHGEF2 (BioGRID) [PMID 24332808].
RPA2 interacts with ARPC1B (BioGRID) [PMID 22863883]; ARPC2 (BioGRID) [PMID 22863883]; ASH2L (BioGRID) [PMID 35831314]; ATF1 (BioGRID) [PMID 24332808]; ATG16L1 (BioGRID) [PMID 30196744]; ATM (DIP/BioGRID) [PMID 9725899, 10713094]; ATP5PO (BioGRID) [PMID 24332808]; ATP6V0D1 (BioGRID) [PMID 24332808]; ATP6V1A (BioGRID) [PMID 22939629]; ATR (BioGRID) [PMID 15929725, 17035231, 24332808, 29309644]; ATRIP (BioGRID) [PMID 17526493, 23723247, 24332808, 25916848, 31757956]; ATXN3 (BioGRID) [PMID 30455355]; AURKB (BioGRID) [PMID 31586073]; BAG2 (BioGRID) [PMID 24332808]; BAP1 (BioGRID) [PMID 35446349]; BBX (BioGRID) [PMID 24332808]; BCAP31 (BioGRID) [PMID 24332808]; BCAS2 (BioGRID) [PMID 24332808, 24443570]; BID (BioGRID) [PMID 21859891]; BIRC3 (BioGRID) [PMID 30948266]; BLM (IntAct/BioGRID) [PMID 12724401, 15775963, 24126761, 24332808, 28506294, 30279242 and 1 more]; BMI1 (IntAct/BioGRID) [PMID 34316702]; BRCA1 (IntAct/BioGRID) [PMID 29656893]; BRCA2 (IntAct/BioGRID) [PMID 12527904, 25113031]; BRD4 (BioGRID) [PMID 32416067].
RPA2 interacts with BTF3 (BioGRID) [PMID 33644029]; BUB3 (BioGRID) [PMID 24332808]; C7orf50 (BioGRID) [PMID 24332808]; CALCOCO2 (BioGRID) [PMID 21988832]; CALD1 (BioGRID) [PMID 24332808]; CALU (BioGRID) [PMID 22863883]; CANX (BioGRID) [PMID 24332808]; CAPRIN1 (BioGRID) [PMID 24332808]; CAPZA1 (BioGRID) [PMID 24332808]; CAPZA2 (BioGRID) [PMID 35831314]; CAPZB (BioGRID) [PMID 35271311]; CASK (BioGRID) [PMID 30217970]; CAT (IntAct/BioGRID) [PMID 29568061]; CAV1 (BioGRID) [PMID 24332808]; CBL (BioGRID) [PMID 36470425]; CBX1 (IntAct/BioGRID) [PMID 20360068]; CCAR2 (BioGRID) [PMID 24332808]; CCNA2 (BioGRID) [PMID 35831314]; CCNB1 (BioGRID) [PMID 35831314]; CCNC (IntAct/BioGRID) [PMID 32296183]; CCNH (BioGRID) [PMID 24332808]; CCNO (DIP/HPRD) [PMID 10393198, 11081631]; CDC45 (IntAct/BioGRID) [PMID 20679368, 23364835, 23910567]; CDC5L (BioGRID) [PMID 24332808, 35831314]; CDK1 (BioGRID/HPRD) [PMID 1318195, 10336450, 20679368, 25113031, 35831314].
RPA2 interacts with CDK2 (BioGRID) [PMID 20679368, 35831314]; CDK4 (BioGRID) [PMID 20679368]; CDK7 (IntAct/BioGRID) [PMID 24332808, 26344197, 29568061]; CDK8 (IntAct) [PMID 29568061]; CDKN2AIP (BioGRID) [PMID 24332808]; CELF1 (BioGRID) [PMID 24332808]; CENPS (BioGRID) [PMID 20347428]; CENPX (BioGRID) [PMID 20347428]; CEP126 (IntAct/BioGRID/HPRD) [PMID 16169070]; CEP162 (IntAct/BioGRID) [PMID 26638075]; CEP170 (IntAct) [PMID 35709258]; CETN2 (IntAct/BioGRID) [PMID 26186194, 28514442, 33961781]; CFB (BioGRID) [PMID 21988832]; CFTR (IntAct) [PMID 36012204]; CHD1L (IntAct/DIP/BioGRID) [PMID 19661379, 19666485]; CHD4 (BioGRID) [PMID 24332808]; CHEK1 (IntAct) [PMID 20639859]; CHERP (BioGRID) [PMID 24332808]; CHTF18 (BioGRID) [PMID 24332808]; CKAP5 (BioGRID) [PMID 24332808]; CLEC4D (BioGRID) [PMID 34709727]; CLEC4E (BioGRID) [PMID 34709727]; CLINT1 (BioGRID) [PMID 24332808]; CLSPN (IntAct/BioGRID) [PMID 20679368, 24126761]; CLTC (BioGRID) [PMID 24332808].
RPA2 interacts with CMTR1 (BioGRID) [PMID 35831314]; COBL (BioGRID) [PMID 24332808]; COPA (BioGRID) [PMID 24332808]; COPS6 (IntAct/BioGRID/HPRD) [PMID 16169070]; CPSF1 (BioGRID) [PMID 24332808]; CPSF7 (BioGRID) [PMID 24332808]; CREBBP (IntAct/BioGRID) [PMID 17525332]; CRMP1 (IntAct/BioGRID/HPRD) [PMID 16169070]; CSNK1A1 (BioGRID) [PMID 24332808]; CSNK1A1L (BioGRID) [PMID 24332808]; CSNK2A2 (BioGRID) [PMID 24332808, 35271311]; CTNNB1 (BioGRID) [PMID 27684187]; CTSC (BioGRID) [PMID 35831314]; CTSL (BioGRID) [PMID 34709727]; CTTN (BioGRID) [PMID 24332808]; CUL1 (BioGRID) [PMID 24332808]; CUL3 (IntAct/BioGRID) [PMID 21145461]; CUL4A (BioGRID) [PMID 36688959]; DARS1 (BioGRID) [PMID 26344197]; DARS2 (BioGRID) [PMID 26344197]; DAZAP1 (BioGRID) [PMID 24332808]; DDB1 (BioGRID) [PMID 24332808]; DDX1 (BioGRID) [PMID 22939629, 24332808]; DDX17 (BioGRID) [PMID 24332808]; DDX23 (BioGRID) [PMID 24332808].
RPA2 interacts with DDX3X (BioGRID) [PMID 24332808]; DDX46 (BioGRID) [PMID 24332808]; DDX5 (BioGRID) [PMID 24332808]; DHX15 (BioGRID) [PMID 24332808]; DHX36 (BioGRID) [PMID 24332808]; DHX9 (BioGRID) [PMID 24332808]; DIDO1 (BioGRID) [PMID 24332808]; DLD (IntAct/BioGRID) [PMID 29128334]; DLST (BioGRID) [PMID 35831314]; DMRTB1 (BioGRID) [PMID 30217970]; DNA2 (BioGRID) [PMID 24332808]; DNAJC9 (BioGRID) [PMID 24332808]; DNTTIP1 (BioGRID) [PMID 24332808]; DPF2 (BioGRID) [PMID 28533407]; DSP (BioGRID) [PMID 24332808]; DTX2 (BioGRID) [PMID 32937373]; DTX3L (BioGRID) [PMID 24332808]; DYNC1H1 (BioGRID) [PMID 22939629]; DYNLT1 (BioGRID) [PMID 35831314]; EDC4 (BioGRID) [PMID 24332808]; EEF1A1 (IntAct/BioGRID/HPRD) [PMID 16169070, 24332808]; EEF1A2 (BioGRID) [PMID 24332808]; EFTUD2 (BioGRID) [PMID 24332808]; EGFR (BioGRID) [PMID 24332808]; EHMT2 (BioGRID) [PMID 28698370].
RPA2 interacts with EIF2S1 (BioGRID) [PMID 24332808]; EIF2S2 (BioGRID) [PMID 24332808]; EIF4EBP3 (IntAct) [PMID 22684010]; EIF4G2 (BioGRID) [PMID 21988832]; ELAVL1 (BioGRID) [PMID 24332808]; ELP2 (BioGRID) [PMID 35831314]; EMG1 (BioGRID) [PMID 24332808]; EPRS1 (BioGRID) [PMID 24332808]; ERCC1 (BioGRID) [PMID 24036546]; ERCC4 (BioGRID) [PMID 21875596]; ERCC5 (BioGRID) [PMID 35831314]; ERGIC1 (BioGRID) [PMID 24332808]; ESRP2 (BioGRID) [PMID 24332808]; ESYT1 (BioGRID) [PMID 24332808]; ETAA1 (BioGRID) [PMID 27601467, 27723720]; EWSR1 (BioGRID) [PMID 24332808]; EXO1 (IntAct) [PMID 21052091]; EXOC6B (BioGRID) [PMID 35831314]; EXOC8 (BioGRID) [PMID 35831314]; EXOSC10 (BioGRID) [PMID 24332808]; EXOSC7 (BioGRID) [PMID 24332808, 34133714]; EXOSC8 (BioGRID) [PMID 24332808]; EYA1 (IntAct/BioGRID) [PMID 27880917]; EYA4 (IntAct/BioGRID) [PMID 27880917]; FANCD2 (BioGRID) [PMID 31180492].
RPA2 interacts with FANCM (BioGRID) [PMID 20347428]; FBH1 (BioGRID) [PMID 23319600, 24332808]; FBL (BioGRID) [PMID 24332808]; FBP1 (BioGRID) [PMID 32041737]; FKBP15 (BioGRID) [PMID 24332808]; FLNA (BioGRID) [PMID 24332808]; FMO2 (BioGRID) [PMID 22242598]; FN1 (IntAct/BioGRID) [PMID 19738201]; FOXA1 (IntAct/BioGRID) [PMID 25609649]; FOXA3 (IntAct/BioGRID) [PMID 25609649]; FOXB1 (IntAct/BioGRID) [PMID 25609649]; FOXJ3 (IntAct/BioGRID) [PMID 25609649]; FOXN1 (IntAct/BioGRID) [PMID 25609649]; FOXP1 (IntAct/BioGRID) [PMID 25609649]; FUBP3 (BioGRID) [PMID 24332808]; FUS (BioGRID) [PMID 24332808]; FYCO1 (IntAct/BioGRID) [PMID 20562859]; GAPDH (IntAct/BioGRID/HPRD) [PMID 16169070, 24332808]; GATA4 (IntAct/BioGRID) [PMID 35140242]; GEMIN4 (BioGRID) [PMID 24332808]; GEMIN5 (BioGRID) [PMID 24332808]; GINS4 (IntAct/BioGRID) [PMID 24126761]; GOLM1 (IntAct/BioGRID/HPRD) [PMID 16169070]; GTF2H1 (BioGRID) [PMID 11259578]; GTF2H3 (BioGRID) [PMID 24332808].
RPA2 interacts with GTF2I (BioGRID) [PMID 24332808]; GTF3C2 (BioGRID) [PMID 24332808]; H1-4 (BioGRID) [PMID 35831314]; H2AC21 (BioGRID) [PMID 26186194]; H2AC4 (BioGRID) [PMID 27248496]; H2AC8 (BioGRID) [PMID 27248496]; H2AX (IntAct) [PMID 21052091]; H2BC10 (BioGRID) [PMID 34079125]; H2BC3 (BioGRID) [PMID 27248496]; H2BC4 (BioGRID) [PMID 34079125]; H2BC6 (BioGRID) [PMID 34079125]; H2BC7 (BioGRID) [PMID 34079125]; H2BC8 (BioGRID) [PMID 34079125]; H3-3A (BioGRID) [PMID 28107649]; H3-3B (BioGRID) [PMID 28107649]; H3C1 (BioGRID) [PMID 28107649, 34079125]; H3C10 (BioGRID) [PMID 28107649, 34079125]; H3C11 (BioGRID) [PMID 28107649, 34079125]; H3C12 (BioGRID) [PMID 28107649, 34079125]; H3C2 (BioGRID) [PMID 28107649, 34079125]; H3C3 (BioGRID) [PMID 28107649, 34079125]; H3C4 (BioGRID) [PMID 28107649, 34079125]; H3C6 (BioGRID) [PMID 28107649, 34079125]; H3C7 (BioGRID) [PMID 28107649, 34079125]; H3C8 (BioGRID) [PMID 28107649, 34079125].
RPA2 interacts with H4C1 (BioGRID) [PMID 27248496, 30804502]; H4C11 (BioGRID) [PMID 27248496, 30804502]; H4C12 (BioGRID) [PMID 27248496, 30804502]; H4C13 (BioGRID) [PMID 27248496, 30804502]; H4C14 (BioGRID) [PMID 27248496, 30804502]; H4C15 (BioGRID) [PMID 27248496, 30804502]; H4C16 (BioGRID) [PMID 27248496, 30804502]; H4C2 (BioGRID) [PMID 27248496, 30804502]; H4C3 (BioGRID) [PMID 27248496, 30804502]; H4C4 (BioGRID) [PMID 27248496, 30804502]; H4C5 (BioGRID) [PMID 27248496, 30804502]; H4C6 (BioGRID) [PMID 27248496, 30804502]; H4C8 (BioGRID) [PMID 27248496, 30804502]; H4C9 (BioGRID) [PMID 27248496, 30804502]; HCFC1 (BioGRID) [PMID 24332808]; HELB (IntAct/BioGRID) [PMID 24126761]; HERC2 (DIP/BioGRID) [PMID 20304803, 30279242, 31582797]; HERPUD1 (IntAct/BioGRID/HPRD) [PMID 16169070]; HIRA (BioGRID) [PMID 28107649]; HLTF (BioGRID) [PMID 24332808, 24981860, 26186194]; HMCES (IntAct/BioGRID) [PMID 26186194, 28514442, 33961781]; HNF1B (BioGRID) [PMID 27684187]; HNF4A (BIND) [PMID 14988562]; HNRNPA0 (BioGRID) [PMID 24332808]; HNRNPA1 (BioGRID) [PMID 24332808].
RPA2 interacts with HNRNPA2B1 (BioGRID) [PMID 24332808]; HNRNPA3 (BioGRID) [PMID 24332808]; HNRNPAB (BioGRID) [PMID 24332808]; HNRNPCL1 (BioGRID) [PMID 24332808]; HNRNPD (BioGRID) [PMID 24332808]; HNRNPDL (BioGRID) [PMID 24332808]; HNRNPF (BioGRID) [PMID 24332808, 26344197]; HNRNPH1 (BioGRID) [PMID 24332808]; HNRNPK (BioGRID) [PMID 24332808, 35831314]; HNRNPL (BioGRID) [PMID 24332808]; HNRNPM (BioGRID) [PMID 24332808]; HNRNPR (BioGRID) [PMID 24332808]; HNRNPU (BioGRID) [PMID 24332808]; HNRNPUL1 (BioGRID) [PMID 18480432, 24332808]; HROB (BioGRID) [PMID 32528060]; HSPA5 (BioGRID) [PMID 24332808]; HSPA8 (BioGRID) [PMID 24332808]; HSPB1 (BioGRID) [PMID 24332808]; HUS1 (BIND/BioGRID) [PMID 15897895]; HUWE1 (BioGRID) [PMID 25147182]; HYPK (BioGRID) [PMID 26344197]; IFITM1 (BioGRID) [PMID 34709727]; IFITM3 (BioGRID) [PMID 34709727]; ILF2 (BioGRID) [PMID 24332808]; ILF3 (BioGRID) [PMID 24332808].
RPA2 interacts with IMPDH2 (BioGRID) [PMID 24332808]; INTS1 (BioGRID) [PMID 24332808]; INTS3 (BioGRID) [PMID 24332808]; INTS6 (BioGRID) [PMID 24332808]; IQGAP1 (BioGRID) [PMID 24332808]; ITCH (BioGRID) [PMID 35831314]; ITGB1 (BioGRID) [PMID 24332808]; KCNAB2 (BioGRID) [PMID 24332808]; KDM1A (BioGRID) [PMID 24332808]; KHDRBS1 (BioGRID) [PMID 24332808]; KIN (BioGRID/HPRD) [PMID 12754299]; KLF16 (IntAct/BioGRID) [PMID 35140242]; LDHA (BioGRID) [PMID 24332808]; LGALS9 (BioGRID) [PMID 31995728]; LIG1 (BioGRID) [PMID 35831314]; LIG3 (IntAct/BioGRID) [PMID 24332808, 26186194, 28514442, 33961781]; LIMA1 (BioGRID) [PMID 24332808]; LIMCH1 (BioGRID) [PMID 24332808]; LIN28A (IntAct) [PMID 34816099]; LLGL1 (BioGRID) [PMID 24981860]; LMAN2 (BioGRID) [PMID 24332808]; LMNA (IntAct/BioGRID) [PMID 29568061]; LMO7 (BioGRID) [PMID 24332808]; LNX2 (IntAct/BioGRID) [PMID 27107012]; LRIF1 (BioGRID/HPRD) [PMID 16169070].
RPA2 interacts with MAB21L2 (IntAct/BioGRID) [PMID 30833792]; MAP1LC3B (BioGRID) [PMID 33545068]; MAP4 (BioGRID) [PMID 24332808]; MARCKS (BioGRID) [PMID 22863883]; MARK2 (BioGRID) [PMID 30217970]; MATR3 (BioGRID) [PMID 24332808]; MAX (IntAct/BioGRID) [PMID 25609649]; MCM2 (BioGRID/HPRD) [PMID 12614612]; MCM3 (BioGRID) [PMID 12614612, 20679368, 22939629]; MCM4 (BioGRID) [PMID 12614612, 20679368]; MCM5 (BioGRID/HPRD) [PMID 12614612, 20679368]; MCM6 (BioGRID) [PMID 20679368]; MCM7 (BioGRID) [PMID 20679368]; MCMBP (BioGRID) [PMID 20679368]; MDC1 (BioGRID) [PMID 24332808]; MED1 (BioGRID) [PMID 30217970]; MED31 (IntAct/BioGRID/HPRD) [PMID 16169070]; MED4 (BioGRID) [PMID 24332808]; MEN1 (DIP/BioGRID/HPRD) [PMID 12509449]; MIDEAS (BioGRID) [PMID 24332808]; MLH1 (BioGRID) [PMID 35831314]; MNAT1 (BioGRID) [PMID 24332808]; MORF4L2 (BioGRID) [PMID 24332808]; MOSPD2 (IntAct) [PMID 29858488]; MOV10 (BioGRID) [PMID 24332808].
RPA2 interacts with MPG (BioGRID) [PMID 24332808]; MPRIP (BioGRID) [PMID 24332808]; MRE11 (BioGRID) [PMID 24332808]; MSH2 (BioGRID) [PMID 24332808]; MSH3 (BioGRID) [PMID 24332808, 26212458]; MSI2 (BioGRID) [PMID 24332808]; MTHFD1 (BioGRID) [PMID 24332808]; MTREX (BioGRID) [PMID 24332808]; MYH10 (BioGRID) [PMID 24332808]; MYH11 (BioGRID) [PMID 24332808]; MYH9 (BioGRID) [PMID 24332808]; MYO1B (BioGRID) [PMID 24332808]; MYO1C (BioGRID) [PMID 24332808]; MYO1E (BioGRID) [PMID 24332808]; MYO1F (BioGRID) [PMID 24332808]; MYOF (BioGRID) [PMID 24332808]; NAA10 (BioGRID) [PMID 35831314]; NAA15 (BioGRID) [PMID 35831314]; NAPA (BioGRID) [PMID 24332808]; NBN (BioGRID) [PMID 24332808]; NCBP1 (BioGRID) [PMID 35831314]; NCL (BioGRID) [PMID 24332808]; NDEL1 (BioGRID) [PMID 30217970]; NEK7 (IntAct) [PMID 20360068]; NEURL4 (BioGRID) [PMID 22261722].
RPA2 interacts with NF2 (BioGRID) [PMID 26549023]; NFATC2 (BioGRID) [PMID 27637333]; NGB (BioGRID) [PMID 31405213]; NIPBL (BioGRID) [PMID 24332808]; NKX2-1 (BioGRID) [PMID 28192407]; NKX2-5 (IntAct/BioGRID) [PMID 35140242]; NONO (BioGRID) [PMID 24332808]; NPEPPS (BioGRID) [PMID 35831314]; NPM1 (BioGRID) [PMID 24332808]; NR2C2 (BioGRID) [PMID 30463901]; NTHL1 (BioGRID) [PMID 24332808]; NTPCR (BioGRID) [PMID 24332808]; NUDCD1 (BioGRID) [PMID 35831314]; NUDT21 (BioGRID) [PMID 24332808]; NUDT5 (BioGRID) [PMID 22939629]; NUMA1 (BioGRID) [PMID 24332808]; NUPR1 (BioGRID) [PMID 32780723]; ORC1 (BioGRID) [PMID 12614612]; ORC2 (BioGRID/HPRD) [PMID 12614612]; ORC4 (BioGRID) [PMID 12614612]; ORC5 (BioGRID) [PMID 12614612]; PABPC1 (BioGRID) [PMID 24332808]; PABPC4 (BioGRID) [PMID 24332808]; PALB2 (BioGRID) [PMID 25113031]; PAN2 (BioGRID) [PMID 23398456].
RPA2 interacts with PARP1 (IntAct/BioGRID) [PMID 24332808, 26186194, 28514442, 33961781, 35831314]; PARP12 (BioGRID) [PMID 24332808]; PARP14 (BioGRID) [PMID 24332808]; PARP2 (IntAct/BioGRID) [PMID 26186194, 28514442, 33961781]; PARP9 (BioGRID) [PMID 24332808]; PAX5 (BioGRID) [PMID 25609649]; PCF11 (BioGRID) [PMID 24332808]; PCM1 (BioGRID) [PMID 30217970]; PCNA (BioGRID) [PMID 11254741]; PDCD4 (BioGRID) [PMID 29395067]; PDHB (BioGRID) [PMID 35831314]; PDS5A (BioGRID) [PMID 24332808]; PELP1 (BioGRID) [PMID 24332808]; PFDN2 (BioGRID) [PMID 22863883]; PGRMC1 (BioGRID) [PMID 24332808]; PHIP (BioGRID) [PMID 33503431]; PIAS1 (BioGRID) [PMID 26253534]; PIAS4 (BioGRID) [PMID 26253534]; PKP3 (BioGRID) [PMID 24332808]; PLEKHA4 (BioGRID) [PMID 31091453]; PLRG1 (BioGRID) [PMID 35831314]; PMPCB (BioGRID) [PMID 22939629]; PNKP (BioGRID) [PMID 24332808]; POLA1 (BioGRID) [PMID 24332808, 35831314]; POLD1 (BioGRID) [PMID 22939629, 35831314].
RPA2 interacts with POLE (BioGRID) [PMID 35831314]; POLL (IntAct/BioGRID) [PMID 27173435]; POLR1B (BioGRID) [PMID 24332808]; POLR2E (BioGRID) [PMID 24332808]; PPARG (BioGRID) [PMID 30699358]; PPIA (BioGRID) [PMID 22939629]; PPP1CC (BioGRID) [PMID 24332808]; PPP1R10 (BioGRID) [PMID 24332808]; PPP1R12A (BioGRID) [PMID 24332808]; PPP2CA (BioGRID) [PMID 24332808]; PPP2R5D (BioGRID) [PMID 22863883]; PPP4C (BioGRID) [PMID 20154705]; PPP4R2 (BioGRID) [PMID 20154705]; PPT1 (BioGRID) [PMID 26217791]; PRC1 (BioGRID) [PMID 30217970]; PRDX1 (BioGRID) [PMID 24332808]; PRIM1 (BioGRID) [PMID 17035231, 26344197]; PRIM2 (IntAct/DIP) [PMID 20643958]; PRIMPOL (IntAct/BioGRID) [PMID 24126761]; PRKACA (BioGRID) [PMID 22863883]; PRKCI (BioGRID) [PMID 30217970]; PRKCZ (BioGRID) [PMID 35831314]; PRKDC (BIND/DIP/BioGRID/HPRD) [PMID 8760901, 8943020, 9295339, 10064605, 10713094, 11000264 and 3 more]; PRKN (BioGRID) [PMID 35256949, 35987950]; PRPF19 (BioGRID) [PMID 24332808, 24443570, 28666352, 35831314].
RPA2 interacts with PRPF40A (BioGRID) [PMID 24332808]; PRPF6 (BioGRID) [PMID 24332808]; PRPF8 (BioGRID) [PMID 24332808]; PRRC2A (BioGRID) [PMID 24332808]; PSIP1 (BioGRID) [PMID 24332808]; PTBP1 (BioGRID) [PMID 24332808]; PURB (BioGRID) [PMID 24332808]; RAB10 (BioGRID) [PMID 24332808]; RAB11A (IntAct/BioGRID) [PMID 29568061]; RAB11B (BioGRID) [PMID 24332808]; RAB11FIP1 (BioGRID) [PMID 35831314]; RAB13 (BioGRID) [PMID 24332808]; RAB14 (BioGRID) [PMID 24332808]; RAB1A (BioGRID) [PMID 24332808]; RAB2A (BioGRID) [PMID 24332808]; RAB35 (BioGRID) [PMID 24332808]; RAB5C (BioGRID) [PMID 24332808]; RAB6A (BioGRID) [PMID 24332808]; RAB6B (BioGRID) [PMID 24332808]; RAB7A (BioGRID) [PMID 24332808]; RAB8A (BioGRID) [PMID 24332808]; RAD1 (BIND/BioGRID) [PMID 15897895]; RAD17 (BioGRID) [PMID 20679368]; RAD21 (BioGRID) [PMID 24332808]; RAD50 (BioGRID) [PMID 24332808].
RPA2 interacts with RAD51 (IntAct/BioGRID) [PMID 9826763, 15929725, 19338310]; RAD52 (IntAct/DIP/BioGRID/HPRD) [PMID 8702565, 11081631, 12139939, 15929725, 24126761]; RAD9A (BIND/BioGRID) [PMID 15897895]; RAI14 (BioGRID) [PMID 24332808]; RALY (BioGRID) [PMID 24332808]; RARA (BioGRID) [PMID 24332808]; RAVER1 (BioGRID) [PMID 24332808]; RB1 (BioGRID) [PMID 20679368]; RB1CC1 (IntAct/BioGRID) [PMID 20562859, 34226595]; RBBP8 (BioGRID) [PMID 27940557]; RBFOX2 (BioGRID) [PMID 24332808]; RBM10 (BioGRID) [PMID 24332808]; RBM14 (BioGRID) [PMID 24332808, 30217970]; RBM15 (BioGRID) [PMID 24332808]; RBM25 (BioGRID) [PMID 24332808]; RBM26 (BioGRID) [PMID 24332808]; RBM27 (BioGRID) [PMID 24332808]; RBM39 (BioGRID) [PMID 24332808]; RBM4 (BioGRID) [PMID 24332808]; RBM45 (IntAct/BioGRID) [PMID 26979993]; RBM48 (IntAct/BioGRID/HPRD) [PMID 16169070]; RBMS1 (BioGRID) [PMID 29395067]; RBPJ (IntAct/BioGRID) [PMID 25609649, 36129980]; RET (BioGRID) [PMID 30217970]; RFC1 (BioGRID) [PMID 24332808, 35831314].
RPA2 interacts with RFC2 (BioGRID) [PMID 24332808, 24981860]; RFC3 (BioGRID) [PMID 24332808]; RFC4 (BioGRID) [PMID 24332808]; RFC5 (BioGRID) [PMID 24332808, 24981860]; RFWD3 (IntAct/BioGRID) [PMID 21504906, 21558276, 24126761, 24332808, 26474068, 28575657 and 3 more]; RIF1 (IntAct) [PMID 16169070, 20711169]; RMDN1 (BioGRID) [PMID 35831314]; RMI1 (IntAct/BioGRID) [PMID 15775963, 24126761, 24332808, 35831314]; RNASEH1 (BioGRID) [PMID 24332808]; RNASEH2A (BioGRID) [PMID 30560944]; RNF146 (IntAct) [PMID 21799911]; RPA1 (BIND/IntAct/DIP/BioGRID/HPRD) [PMID 2159011, 7760808, 7876167, 8157639, 8663111, 8663296 and 33 more]; RPA3 (BIND/IntAct/DIP/BioGRID) [PMID 2159011, 7760808, 8157639, 8290566, 8663111, 8663296 and 23 more]; RPA4 (BioGRID) [PMID 7760808]; RPAIN (BioGRID) [PMID 26186194, 33961781]; RPL10L (BioGRID) [PMID 24332808]; RPL13A (BioGRID) [PMID 24332808]; RPL13P12 (BioGRID) [PMID 24332808]; RPL15 (BioGRID) [PMID 24332808]; RPL18 (BioGRID) [PMID 24332808]; RPL18A (BioGRID) [PMID 24332808]; RPL19 (BioGRID) [PMID 24332808]; RPL6 (BioGRID) [PMID 24332808]; RPL7 (BioGRID) [PMID 24332808]; RPL9 (BioGRID) [PMID 24332808].
RPA2 interacts with RPL9P7 (BioGRID) [PMID 24332808]; RPL9P8 (BioGRID) [PMID 24332808]; RPLP0 (BioGRID) [PMID 24332808]; RPLP1 (IntAct/BioGRID/HPRD) [PMID 16169070]; RPRD1B (BioGRID) [PMID 24332808]; RPRD2 (BioGRID) [PMID 24332808]; RPS20 (BioGRID) [PMID 35831314]; RPS3A (BioGRID) [PMID 24332808]; RPS5 (BioGRID) [PMID 24332808]; RPS7 (BioGRID) [PMID 24332808]; RPS7P4 (BioGRID) [PMID 24332808]; RPS8 (BioGRID) [PMID 24332808]; RPS9 (BioGRID) [PMID 24332808]; RTEL1 (BioGRID) [PMID 24332808]; RTN4 (BioGRID) [PMID 24332808]; RTRAF (BioGRID) [PMID 24332808]; RUVBL2 (BioGRID) [PMID 24332808]; SCAF4 (BioGRID) [PMID 24332808]; SCAMP3 (BioGRID) [PMID 24332808]; SDF4 (IntAct/BioGRID) [PMID 21988832]; SEC22B (BioGRID) [PMID 24332808]; SEH1L (BioGRID) [PMID 24332808]; SERPINB12 (BioGRID) [PMID 24332808]; SERTAD3 (IntAct/BioGRID/HPRD) [PMID 10982866]; SF1 (BioGRID) [PMID 34133714].
RPA2 interacts with SF3A1 (BioGRID) [PMID 24332808]; SF3B1 (BioGRID) [PMID 24332808]; SF3B2 (BioGRID) [PMID 24332808]; SF3B3 (BioGRID) [PMID 24332808]; SFPQ (BioGRID) [PMID 24332808]; SH3GLB1 (BioGRID) [PMID 22863883]; SIRT6 (BioGRID) [PMID 34244565]; SLC17A9 (BioGRID) [PMID 21988832]; SLFN11 (BioGRID) [PMID 24332808]; SMARCA5 (BioGRID) [PMID 24332808]; SMARCAL1 (IntAct/BioGRID) [PMID 24126761, 24332808, 24910198, 24981860, 29576527, 32528060]; SMARCC2 (BioGRID) [PMID 24332808]; SMC1A (BioGRID) [PMID 24332808]; SMC2 (BioGRID) [PMID 24332808]; SMC3 (BioGRID) [PMID 24332808]; SMC4 (BioGRID) [PMID 24332808]; SNAI1 (BioGRID) [PMID 29331416]; SNRNP200 (BioGRID) [PMID 24332808]; SNRNP40 (BioGRID) [PMID 24332808]; SNRPB (BioGRID) [PMID 24332808]; SOX2 (BioGRID) [PMID 34732716]; SPOCK2 (BIND) [PMID 15897895]; SPTA1 (BioGRID) [PMID 16889989]; SPTAN1 (BioGRID) [PMID 24332808]; SPTBN1 (BioGRID) [PMID 24332808].
RPA2 interacts with SRBD1 (BioGRID) [PMID 24332808]; SRF (IntAct) [PMID 35016035]; SSBP1 (BioGRID) [PMID 24981860, 32877691]; SSH3 (BioGRID) [PMID 35831314]; SSRP1 (IntAct/BioGRID) [PMID 26186194, 28514442, 33961781]; STAT3 (IntAct/BioGRID/HPRD) [PMID 10875894, 25416956]; STK38L (IntAct) [PMID 30108113]; STRBP (BioGRID) [PMID 24332808]; STYX (IntAct/BioGRID) [PMID 28007894]; SUPT16H (IntAct/DIP/BioGRID) [PMID 19666485, 26186194, 28514442, 33961781]; SYMPK (BioGRID) [PMID 24332808]; SYNCRIP (BioGRID) [PMID 24332808]; TAF15 (BioGRID) [PMID 24332808]; TAGLN2 (BioGRID) [PMID 24332808]; TARDBP (BioGRID) [PMID 24332808]; TBC1D22A (IntAct) [PMID 23572552]; TCAF1 (BioGRID) [PMID 33961781]; TCERG1 (BioGRID) [PMID 24332808]; TCF7L2 (IntAct/BioGRID) [PMID 30833792]; TCOF1 (BioGRID) [PMID 24332808]; TERF2 (BioGRID) [PMID 24332808]; TERF2IP (BioGRID) [PMID 34079125]; TEX10 (BioGRID) [PMID 24332808]; TFG (BioGRID) [PMID 35831314]; TFRC (BioGRID) [PMID 24332808].
RPA2 interacts with TGOLN2 (IntAct/BioGRID) [PMID 29568061]; THOC1 (BioGRID) [PMID 24332808]; THOC2 (BioGRID) [PMID 24332808]; THOC6 (BioGRID) [PMID 24332808]; THOC7 (BioGRID) [PMID 24332808]; TIAL1 (BioGRID) [PMID 24332808]; TIMELESS (IntAct/BioGRID) [PMID 24126761]; TIPARP (BioGRID) [PMID 35439318]; TIPIN (IntAct/BioGRID) [PMID 20679368, 24126761, 24910198]; TLE1 (IntAct/BioGRID/HPRD) [PMID 16169070]; TMEM33 (BioGRID) [PMID 24332808]; TMPO (BioGRID) [PMID 24332808]; TMPRSS11B (BioGRID) [PMID 34709727]; TMPRSS2 (BioGRID) [PMID 34709727]; TOP1 (BioGRID) [PMID 35831314]; TOP2A (BioGRID) [PMID 24332808]; TOP2B (BioGRID) [PMID 24332808]; TOP3A (IntAct/BioGRID) [PMID 24126761, 24332808, 30279242, 35831314]; TOP3B (BioGRID) [PMID 34709727]; TP53 (IntAct/BioGRID) [PMID 25609649]; TP53BP1 (BIND/IntAct/BioGRID) [PMID 15856006, 29656893, 35831314]; TPD52L2 (BioGRID) [PMID 22863883]; TPM2 (BioGRID) [PMID 24332808]; TPRKB (BioGRID) [PMID 22863883]; TPX2 (BioGRID) [PMID 24332808].
RPA2 interacts with TRAIP (BioGRID) [PMID 30165463]; TRIM28 (BioGRID) [PMID 24332808]; TRIM67 (BioGRID) [PMID 36215168]; TRIP12 (BioGRID) [PMID 24332808]; TSR1 (BioGRID) [PMID 24332808]; TUBA1C (BioGRID) [PMID 24332808]; TUBA4A (BioGRID) [PMID 24332808]; TUBB (BioGRID) [PMID 24332808]; TUBB2A (IntAct/BioGRID) [PMID 16169070]; TUBB4B (BioGRID) [PMID 24332808]; TXNDC5 (BioGRID) [PMID 26344197]; U2SURP (BioGRID) [PMID 24332808]; UBA6 (BioGRID) [PMID 35831314]; UBC (BioGRID) [PMID 24332808]; UBE2A (BioGRID) [PMID 26344197]; UBE2M (BioGRID) [PMID 28581483]; UBE2O (BioGRID) [PMID 36273042]; UBE4B (BioGRID) [PMID 35831314]; UBQLN2 (BioGRID) [PMID 22863883, 33277362]; UBXN1 (BioGRID) [PMID 22939629]; UNC119 (IntAct/BioGRID/HPRD) [PMID 16169070]; UNG (BIND/IntAct/DIP/BioGRID/HPRD) [PMID 9045683, 10393198, 10982866, 11081631, 24332808, 24910198]; USP37 (BioGRID) [PMID 26299517]; USP7 (BioGRID) [PMID 24332808]; UTP14A (IntAct/BioGRID/HPRD) [PMID 16169070].
RPA2 interacts with VCP (BioGRID) [PMID 28575658]; WAPL (BioGRID) [PMID 24332808]; WAS (BioGRID) [PMID 35768435]; WASHC4 (BioGRID) [PMID 24332808]; WASHC5 (BioGRID) [PMID 24332808]; WDHD1 (BioGRID) [PMID 24332808, 26082189]; WDR3 (BioGRID) [PMID 24332808]; WDR33 (BioGRID) [PMID 24332808]; WDR76 (BioGRID) [PMID 27248496, 31353912]; WDR82 (BioGRID) [PMID 24332808]; WRN (IntAct/BioGRID) [PMID 20802463, 21107010, 24126761, 24332808, 30279242]; XPA (IntAct/DIP/BioGRID/HPRD) [PMID 7565690, 7700386, 7876167, 8972858, 9535929, 10982866 and 8 more]; XPC (IntAct/BioGRID) [PMID 24981860, 26186194, 28514442, 33961781]; XRCC1 (IntAct/BioGRID) [PMID 24332808, 28514442]; XRCC5 (BioGRID) [PMID 24332808, 35831314]; XRCC6 (DIP/BioGRID) [PMID 10064605, 24332808, 24981860, 26344197, 35831314]; XRN1 (BioGRID) [PMID 24332808]; XRN2 (BioGRID) [PMID 24332808]; YAP1 (BioGRID) [PMID 27684187]; YTHDF1 (BioGRID) [PMID 24332808]; YTHDF2 (BioGRID) [PMID 24332808]; YTHDF3 (BioGRID) [PMID 24332808]; YWHAE (BioGRID) [PMID 30217970]; ZBTB14 (BioGRID) [PMID 31757956]; ZCCHC8 (BioGRID) [PMID 24332808].
RPA2 interacts with ZFR (BioGRID) [PMID 24332808]; ZNF598 (BioGRID) [PMID 24332808]; ZNF638 (BioGRID) [PMID 24332808]; ZRANB1 (BioGRID) [PMID 35944360]; ZUP1 (BioGRID) [PMID 29476094, 29563501, 29576527].
RPA2 is in a complex with BLM (CORUM) [PMID 12724401, 12973351, 15775963]; CCNA2 (CORUM) [PMID 12006500]; CCNB1 (CORUM) [PMID 12006500]; CDK1 (CORUM) [PMID 12006500]; CDK2 (CORUM) [PMID 12006500]; FANCA (CORUM) [PMID 12724401, 12973351]; FANCC (CORUM) [PMID 12724401, 12973351]; FANCE (CORUM) [PMID 12724401, 12973351]; FANCF (CORUM) [PMID 12724401, 12973351]; FANCG (CORUM) [PMID 12724401, 12973351]; FANCL (CORUM) [PMID 12724401, 12973351]; LIG1 (CORUM) [PMID 12006500]; MLH1 (CORUM) [PMID 12724401]; PARP1 (CORUM) [PMID 12006500]; POLA1 (CORUM) [PMID 12006500]; POLD1 (CORUM) [PMID 12006500]; POLE (CORUM) [PMID 12006500]; RFC1 (CORUM) [PMID 12006500]; RFC2 (CORUM) [PMID 12006500]; RMI1 (CORUM) [PMID 12724401, 15775963]; RPA1 (IntAct/CORUM) [PMID 2833742, 9242902, 9430682, 10473346, 11927569, 12006500 and 8 more]; RPA3 (IntAct/CORUM) [PMID 2833742, 9242902, 9430682, 10473346, 11927569, 12006500 and 7 more]; TOP1 (CORUM) [PMID 12006500]; TOP3A (CORUM) [PMID 12724401, 12973351, 15775963]; TP53BP1 (CORUM) [PMID 15856006].
RPA2 is in a complex with XRCC5 (CORUM) [PMID 15856006]; XRCC6 (CORUM) [PMID 15856006].